# Adherens junction

Organism: Mus musculus
Source: miEAA, KEGG mature

microRNAs (150):
- mmu-let-7b-5p
- mmu-miR-10a-5p
- mmu-miR-10b-5p
- mmu-miR-1192
- mmu-miR-1195
- mmu-miR-1199-5p
- mmu-miR-122-5p
- mmu-miR-124-3p
- mmu-miR-124-5p
- mmu-miR-125b-5p
- mmu-miR-126a-5p
- mmu-miR-129-1-3p
- mmu-miR-129-2-3p
- mmu-miR-129-5p
- mmu-miR-1306-5p
- mmu-miR-132-3p
- mmu-miR-133a-3p
- mmu-miR-134-5p
- mmu-miR-136-5p
- mmu-miR-140-5p
- mmu-miR-143-3p
- mmu-miR-146b-5p
- mmu-miR-148a-3p
- mmu-miR-149-5p
- mmu-miR-151-5p
- mmu-miR-155-5p
- mmu-miR-15a-5p
- mmu-miR-17-5p
- mmu-miR-181a-5p
- mmu-miR-1839-3p
- mmu-miR-185-5p
- mmu-miR-186-5p
- mmu-miR-1896
- mmu-miR-190a-5p
- mmu-miR-192-5p
- mmu-miR-1950
- mmu-miR-1958
- mmu-miR-196a-5p
- mmu-miR-196b-5p
- mmu-miR-19b-3p
- mmu-miR-1a-3p
- mmu-miR-200a-3p
- mmu-miR-203-5p
- mmu-miR-20a-5p
- mmu-miR-210-3p
- mmu-miR-215-5p
- mmu-miR-216a-5p
- mmu-miR-216b-5p
- mmu-miR-218-5p
- mmu-miR-223-3p
- mmu-miR-23b-3p
- mmu-miR-23b-5p
- mmu-miR-24-3p
- mmu-miR-26a-5p
- mmu-miR-26b-5p
- mmu-miR-27a-3p
- mmu-miR-27b-3p
- mmu-miR-290a-5p
- mmu-miR-292a-5p
- mmu-miR-296-3p
- mmu-miR-297a-5p
- mmu-miR-297b-3p
- mmu-miR-298-5p
- mmu-miR-301b-3p
- mmu-miR-3061-3p
- mmu-miR-3064-5p
- mmu-miR-3076-3p
- mmu-miR-3078-5p
- mmu-miR-3085-3p
- mmu-miR-3087-3p
- mmu-miR-3088-3p
- mmu-miR-3089-5p
- mmu-miR-3093-5p
- mmu-miR-30a-5p
- mmu-miR-30c-5p
- mmu-miR-30e-5p
- mmu-miR-31-5p
- mmu-miR-324-3p
- mmu-miR-326-3p
- mmu-miR-327
- mmu-miR-329-3p
- mmu-miR-330-5p
- mmu-miR-338-3p
- mmu-miR-339-5p
- mmu-miR-340-5p
- mmu-miR-344d-3p
- mmu-miR-344e-3p
- mmu-miR-3470b
- mmu-miR-34a-5p
- mmu-miR-34b-5p
- mmu-miR-34c-5p
- mmu-miR-362-3p
- mmu-miR-362-5p
- mmu-miR-374c-5p
- mmu-miR-378a-3p
- mmu-miR-381-3p
- mmu-miR-3971
- mmu-miR-410-3p
- mmu-miR-425-5p
- mmu-miR-433-3p
- mmu-miR-434-3p
- mmu-miR-449a-5p
- mmu-miR-466a-3p
- mmu-miR-466d-3p
- mmu-miR-466d-5p
- mmu-miR-466e-3p
- mmu-miR-466f
- mmu-miR-466f-3p
- mmu-miR-466f-5p
- mmu-miR-466h-5p
- mmu-miR-466i-3p
- mmu-miR-466i-5p
- mmu-miR-466j
- mmu-miR-466k
- mmu-miR-466l-5p
- mmu-miR-466m-5p
- mmu-miR-466n-3p
- mmu-miR-466n-5p
- mmu-miR-466q
- mmu-miR-467f
- mmu-miR-467g
- mmu-miR-491-5p
- mmu-miR-495-3p
- mmu-miR-5101
- mmu-miR-5113
- mmu-miR-5135
- mmu-miR-532-3p
- mmu-miR-539-3p
- mmu-miR-539-5p
- mmu-miR-541-5p
- mmu-miR-542-3p
- mmu-miR-590-3p
- mmu-miR-665-3p
- mmu-miR-669c-5p
- mmu-miR-669f-3p
- mmu-miR-669m-3p
- mmu-miR-669m-5p
- mmu-miR-669n
- mmu-miR-670-5p
- mmu-miR-680
- mmu-miR-690
- mmu-miR-703
- mmu-miR-706
- mmu-miR-709
- mmu-miR-743b-5p
- mmu-miR-758-3p
- mmu-miR-7b-5p
- mmu-miR-804
- mmu-miR-9-5p
- mmu-miR-96-3p
